# PMC6996360-HEP4-4-219-s001.xlsx-M0 JV-up-Ensembl Gene Name

Organism: Homo sapiens
Source: Enrichr library Rummagene signatures
Set type: gene sets mined from supplementary tables of open-access papers
Resource: https://rummagene.com/

Labelled up (254):
ABCB11, ABCB6, ABHD3, ABLIM1, ACAA2, ACE, ACSBG2, ACSS2, ADAT1, ADGRL2, ADHFE1, ADRA2C, AGO2, AGR2, AKAP12, AKAP7, ALDH5A1, ALG5, AMY1A, AMY1B, AMY1C, AMY2A, AMY2B, ANAPC13, ANTXR2,
APBB1IP, APBB2, ARG1, ARRDC3, ASCC3, ASPDH, ATP7B, BCO2, BMS1, BTBD10, C4BPA, CALM3, CAPN3, CAPN7, CASP8, CCDC146, CDKL1, CENPL, CEP128, CFAP298, CH25H, CHORDC1, CLIC1, CMAS, CMTM7,
CMTM8, CNDP1, CNDP2, CPA1, CPSF2, CPT1A, CRELD2, CRYL1, CSF3R, CYP2U1, CYP51A1, DAPK1, DBN1, DCAF11, DDX54, DHCR24, DHRS4, DHRS4L1, DHRS4L2, DHRS9, DNAJA2, DNAJB11, DNAJC12, DNASE1L2, DNASE1L3,
DNASE2B, DOCK2, DPF2, DTNA, EBPL, ECH1, ECI1, EDEM1, EIF4E2, ENTPD1, EPAS1, EPN2, EPPK1, ETHE1, EXT1, EXTL1, FABP3, FAM107B, FAM3D, FARP2, FDPS, FERMT1, FICD, FNIP1, FRMD4A,
FST, G6PC3, GCH1, GCNT4, GLUL, GMPPA, GMPPB, GRAMD1B, HADH, HARS2, HDHD5, HELZ2, HIP1, HLCS, HMGCR, HMOX2, HPN, HR, HSD17B7, HSD3B7, HYAL1, IFI30, IFI35, IRS1, ISYNA1,
ITGAV, KANK1, KAZN, LAPTM4A, LIN54, LRRFIP2, LSS, LYG2, MANF, MAP3K8, MAPK8IP1, MARCO, MERTK, MET, MLXIPL, MMADHC, MMP19, MMP9, MOB1B, MSMO1, MTIF2, MYO10, NAGK, NCOR2, NFIL3,
NFKB2, NQO2, NSDHL, NTPCR, NUP210L, NUP50, OCLN, OSGIN1, OXCT1, OXNAD1, PAGR1, PARN, PCDH15, PCK2, PCMTD1, PDIA4, PDIA6, PDLIM3, PI16, PIK3CD, PIR, PKP1, PLD4, PLEKHA1, PLEKHH1,
PLS1, PLXNB3, PLXND1, POR, PPT2, PRKCSH, PRKG2, PTPN1, PUS10, RAD50, RDH12, RELA, RHBDF1, RHOV, RIOK2, RMDN2, RNF111, RNF115, RNF157, RNF24, RRM2B, SAA1, SAA2, SC5D, SCARA5,
SCARB2, SEMA3C, SEMA3F, SEMA4B, SGPL1, SH3BP4, SIGMAR1, SIL1, SLC23A2, SLC35A1, SLC35E2A, SLC35E2B, SLC35G1, SLC38A6, SLC39A14, SLC7A11, SMARCA5, SMC4, SMCHD1, SMOX, SNAP23, SOAT2, SORCS2, SPART, SPATS2L,
SQLE, SQSTM1, SRA1, SREBF1, STARD10, STIM1, SULT2A1, SYNPO, TADA2B, TAF11, TBC1D5, TBCB, TDP2, TM2D2, TMEM150B, TRANK1, TSPAN18, TXNDC5, UBE2E3, UCP1, VASN, VCP, VIL1, XRCC6, YME1L1,
ZBTB16, ZFAND2A, ZFAND6, ZMYND19

Study: PMC6996360
